Organism: Saccharomyces cerevisiae S288C
Source: Gene Ontology annotations
Aspect: biological process
Evidence codes: IBA biological aspect of ancestor; IEA electronic annotation; IGI genetic interaction; IMP mutant phenotype

Genes annotated directly (5):
- MMS21 (SUMO ligase MMS21): involved in, IMP PMID:27056668
- NFI1 (SUMO ligase NFI1): involved in, IGI with SIZ1 PMID:27056668; IEA
- RTT107 (Rtt107p): involved in, IMP PMID:27056668; IBA
- SIZ1 (SUMO ligase SIZ1): involved in, IGI with NFI1 PMID:27056668; IEA
- SMC6 (DNA repair protein SMC6): involved in, IMP PMID:27056668

GO term: DNA double-strand break attachment to nuclear envelope
A process in which the DNA double-strand breaks are attached to the inner surface of the nuclear envelope proximal to the spindle pole body, or iMTOCs.
Identifier: GO:1990683
Parent terms: is a chromosome attachment to the nuclear envelope
